# PMC2956014__F2

Organism: Homo sapiens
Source: Harmonizome dataset PFOCR Pathway Figure Associations 2024
Set type: pathway
Association: protein-pathway associations extracted from figures in published literature
Measurement: association by literature curation

Neutrophil apoptosis (Pathway Figure Optical Character Recognition, )

Genes (10):
- APAF1 (apoptotic peptidase activating factor 1)
- BAX (BCL2 associated X, apoptosis regulator)
- BID (BH3 interacting domain death agonist)
- ENDOG (endonuclease G)
- FADD (Fas associated via death domain)
- MCL1 (MCL1 apoptosis regulator, BCL2 family member)
- TNF (tumor necrosis factor)
- TRADD (TNFRSF1A associated via death domain)
- TRAF2 (TNF receptor associated factor 2)
- XIAP (X-linked inhibitor of apoptosis)

Study: PMC2956014
Link: https://pfocr.wikipathways.org/figures/PMC2956014__F2.html
